microRNA set: negative regulation of retinal cell programmed cell death (GO:0046671)
Species: Mus musculus
Database: miEAA, GO Annotations indirect mature

microRNAs (23):
mmu-miR-1187, mmu-miR-15a-5p, mmu-miR-16-5p, mmu-miR-181a-5p, mmu-miR-1904, mmu-miR-195a-5p, mmu-miR-204-5p, mmu-miR-210-3p, mmu-miR-3098-3p, mmu-miR-3105-3p, mmu-miR-340-5p, mmu-miR-34a-5p, mmu-miR-429-3p, mmu-miR-449a-5p, mmu-miR-466a-5p, mmu-miR-466d-5p, mmu-miR-466e-5p, mmu-miR-466i-5p, mmu-miR-466k, mmu-miR-466l-5p, mmu-miR-466p-5p, mmu-miR-497a-5p, mmu-miR-503-5p
